Organism: Macaca mulatta
Source: Gene Ontology annotations
Aspect: biological process
Evidence codes: IEA electronic annotation

Genes annotated directly (2):
- GLS (glutaminase): involved in, IEA
- ATCAY (ATCAY kinesin light chain interacting caytaxin): involved in, IEA

GO term: negative regulation of L-glutamine biosynthetic process
Any process that stops, prevents or reduces the frequency, rate or extent of L-glutamine biosynthesis.
Identifier: GO:0062133
Parent terms: is a negative regulation of small molecule metabolic process; is a regulation of L-glutamine biosynthetic process; is a negative regulation of amino acid biosynthetic process
Regulates: negatively regulates L-glutamine biosynthetic process
